polycystic liver disease 4 with or without kidney cysts
Homo sapiens, GenCC gene-disease validity submissions

Identifier: MONDO:0044327

Genes (1):
- LRP5 (LDL receptor related protein 5): limited (autosomal dominant, ClinGen) PMID:11336703 PMID:24706814; strong (autosomal dominant, Genomics England PanelApp); strong (autosomal dominant, Labcorp Genetics (formerly Invitae)) PMID:24706814 PMID:28862642; strong (autosomal dominant, PanelApp Australia) PMID:24706814 PMID:25920554
